Organism: Homo sapiens
Source: Harmonizome dataset COMPARTMENTS Experimental Protein Localization Evidence Scores 2025
Set type: cellular component
Association: protein-cellular component associations by integrating evidence from experimental studies
Measurement: association by data aggregation

Genes (1000):
G3BP2, PABPC4, SERBP1, ZC3H15, MAP1B, CARS1, S100A6, FXR1, CACYBP, TTC1, ST13, PSMF1, PDCL3, KIF11, LGALS1, EIF4G1, CNTN5, GCN1, CCN4, CALB2, APOA4, NAPEPLD, NUDC, ERC2, AIMP1,
CRYAB, EIF4B, CDKN3, ATG7, AMPH, PDSS2, RPS15, FKBP3, TMC3, PUM1, PDCL, NDUFAF1, CDV3, FSCN1, PFDN2, CFAP157, ASMTL, SPTB, ATXN2, SND1, MARS1, KYAT1, LARP4, PKM, SMAD9,
AKAP12, UBAP1, CCDC124, TPD52, ADA, BORCS6, EGFR, AHNAK2, CSDE1, FRYL, PYGL, SLC26A8, OTUD3, UBE2C, CNN3, PRRC2C, DPYSL2, PSMA5, CNKSR1, DOCK3, CCNB1, TXNL1, WDR31, GALK1, TOX4,
TAB1, LTV1, HAUS6, MAP4, ZC3HAV1L, CORO1B, CFAP119, DNM1L, FKBP4, PLCG1, GARIN2, ANKIB1, ID2, DGLUCY, PRDX4, DOCK5, BAG3, JPT2, YARS1, GARS1, ALPL, PPP1R42, YBX1, LARP4B, PI4KB,
LSMEM1, UNK, TACC3, KARS1, SLC9A5, MYO5C, GSTP1, KCMF1, IPO5, DCTN6, ATPAF2, RC3H1, SNX9, CD2AP, MRPL50, CAMKK2, G3BP1, LGMN, GNMT, RPS25, SH2D4A, LAPTM4A, RGS16, PEG10, EIF3D,
PPP4R4, LGI3, RPL35, CSE1L, SHC2, PDLIM3, TANC2, PPP2R5E, RPS10, RPS14, IRF9, PRKCA, RPL14, RPL15, CAPRIN1, CREB3L1, CREB3L4, CNOT3, PABPC1, HSPA5, RPS8, RPL10L, TXNDC11, UPF3B, RUSC1,
CCDC6, PSAT1, MAGED2, SENP2, PPIG, RARS1, INTS12, STAU2, USP2, CIAO2B, GNPDA1, ELMOD1, DNAJC2, SERPINB5, STOM, PDPR, PPP6R1, MPP3, TRUB2, LRCH3, ADAMTS1, GAPVD1, DDHD2, OPTN, CKAP5,
TMEM132C, HAL, AHNAK, ZCCHC7, VIL1, MAPRE1, EIF5, PSMD10, SRPK1, NMT1, BBS4, SYMPK, ERC1, AHR, CAGE1, AURKAIP1, EIF2B3, CASP8, CALCOCO2, HROB, DNAI1, GNE, IGF2BP2, BCORL1, UBQLN2,
MIS18A, LTA4H, EIF4E, TDRKH, LPIN2, ALDH3A1, ATP2C1, LTN1, CDAN1, CCDC24, FUT8, BRCA2, PPP1R13B, RELA, SRPK2, MAPK6, STRN3, ASCC3, LRGUK, CEP89, SOS1, CSK, PARP14, PES1, FADD,
VPS50, IL1R2, CALCOCO1, ANKMY2, RNF111, NLRP14, YBX3, EIF5AL1, RPS20, PCMT1, NAA20, LRRC46, RNF19B, LYSMD3, EIF3G, LRIG3, AHSA1, EIF3H, IL37, SPAG9, MAP2K4, NQO1, RPL30, CCT2, DRAP1,
RPLP1, HDX, HSP90AB1, PLCB2, RSL24D1, NTPCR, GPSM2, DTD1, RAB3C, OTUD5, ZNF70, LOC112694756, BEX3, PLEC, MAP1S, HSPB1, NSFL1C, LARP1B, MYO19, TSC2, ATXN2L, AARS1, MTARC2, CDK16, CTSF,
PTGES3, EXOC7, TBCB, ZNF598, PSMB10, GYS1, RENBP, GCA, FAM13A, CARMIL1, GLUL, SDE2, EIF2S2, S100A2, STK39, RRM1, HOMER3, IKZF3, HGS, RDM1, IKBKG, ENAH, COASY, GLO1, CFLAR,
TSPYL6, CD81, ABCF2, CCNB2, SYNRG, ZC3HAV1, KNOP1, NR3C1, HSP90AA1, KIF5B, LARP1, ZNF263, MARCHF7, HSPB8, CRYZ, FAM114A2, PRPF40B, LIF, FKBP14, BORCS5, MMAA, GFER, RPL9, PBK, LRRFIP1,
PPP1R37, SESN2, HARBI1, FAM221A, ELMO2, ALDH4A1, TMEM44, BEND3, PPFIA1, GPR132, KPNA5, ANXA3, RAD51, S100A3, NAA16, GIGYF2, PPP2R1B, CACTIN, REXO2, TOMM34, NF2, SHC1, FLYWCH1, FLNA, SSH3,
CAMKK1, MUC12, MAGED1, RCCD1, STRN4, KIAA0753, TXN2, ATIC, MMP15, GAPDH, IPO4, NIBAN2, GPATCH3, ARHGAP11A, NPPC, ZNF185, TIGD7, MVP, OLA1, IL18, TSC1, CCT8, FLII, MICAL1, AKR1B1,
AMACR, RNF216, THAP11, PARK7, KANSL2, HSPA6, FBLN5, PRKRA, KAZN, LACTB2, GART, TGM2, CCDC15, KCNC2, POLK, NFKBIA, ARFGAP1, SEC14L5, HMGN3, PLAA, MAGEA11, PPP4R2, FBLN1, DLEC1, CNRIP1,
SPDL1, ALG5, FANCA, USP14, FXR2, YWHAE, RPS21, CDR2L, GNA12, CLPB, PRKG1, AZIN2, NCAPH, UCHL1, TBC1D4, AOX1, KCNE5, IGF2BP3, PER3, EIF4G2, BNIP3, IMPDH2, LAX1, ARHGDIA, TXLNG,
BID, PI4K2B, ZNF23, ANAPC16, TYW3, RPS6, CAPN1, PSPH, AP3B2, SAMD4B, RIPK2, THRA, FMR1, WDR1, GLT1D1, CHMP2B, TRIM26, THSD1, UBE2I, ANKRD34A, DDO, DIXDC1, AKT1S1, XPNPEP1, DUS2,
PDCD6IP, FAM185A, QARS1, HMGCS1, PHGDH, ANXA1, ARHGEF1, COL1A1, TAB3, RNASEH2A, AFTPH, RRP8, CCDC159, CTPS1, UFL1, ZNHIT6, PRMT5, NFKBIE, DIPK1A, ICE2, LIN9, ABTB1, LPP, AKT3, DNAJB4,
AAK1, RPL19, VCP, OAS3, CEP170, SLC19A2, IRF2, ZNF800, NCAPG, FLNB, MAN2B1, AKNAD1, TOMM40, KPTN, DLGAP5, PSMD8, PDCD5, R3HCC1, TRIM46, NAA10, GSTM3, LDHA, GSR, SPRY3, RBM19,
CACNA2D3, KLHL7, EPS15, SPATS2L, APEH, RNF208, STAT1, KPNA1, PSMB3, IFT81, ZC3H4, GRAP2, EIF3I, RGPD1, SWT1, MOSPD3, DMPK, RAI14, TEX35, TNRC18, CDK5RAP3, NCBP1, EVC, RSPH3, PACSIN3,
EXOSC10, INTS10, DAAM1, INPP5J, CRELD1, RPL26L1, SLC46A1, RPL26, SUDS3, EEF1AKMT1, LMLN, STUB1, TUT7, MARCKS, FGFR4, FNIP2, FAM131B, ELOA, SUGT1, SMAD3, BAG6, BLOC1S6, ANKRD45, CSKMT, LAMC2,
ADAMTS15, PYM1, SAMTOR, SERTAD2, ZFYVE16, DNAJC6, LANCL2, TBL2, BAIAP2, CCBE1, ZMYM4, NPLOC4, SYTL4, PSMC5, THBS2, ATP8B1, LRBA, APBA2, RFXANK, FTO, MRM3, SPATA7, HBS1L, STXBP4, IARS2,
DYRK1A, SELENOP, MRPS15, PUM2, ATP6V1A, SRP68, EFNB2, ANKZF1, SORT1, ADCY10, BHMT, ABLIM1, SNRPD2, RILPL2, USP11, RNF207, CHST10, RMDN2, KCTD21, PFKP, RPS6KB2, SCRN1, ELOF1, ASAP2, ATP6V0A4,
AP4E1, INVS, COPB2, SNX11, AMPD2, VASH2, SGCB, COQ9, RPL38, ZBTB45, INSM2, TXNDC5, SACK1H, EPN1, LYRM7, AHCYL1, ATP5MJ, EPRS1, LINC02560, B2M, MSH6, PIGN, LARS1, NECAB1, WASL,
RNF25, MCM3AP, PUS10, PRKAB1, TFG, ENO1, EIF3E, ZSWIM1, TXNDC2, WDR55, MSTO1, CHGA, SLC18B1, CCDC9B, KIAA0513, SPATC1L, FTCD, PRKCH, GRAMD2B, TNIP2, DDI2, PTDSS2, URGCP, ATOSA, AKR1A1,
NKTR, LIMA1, ITGA2B, GIMAP8, ZBED1, RIPK1, CCDC106, BAIAP2L1, DHX30, SPART, AXIN2, MARCKSL1, SNAP29, PRRC2A, RFC4, MBNL1, EIF4EBP1, GSK3A, ESD, CEP126, EIF4H, INTS11, GOLGA4, TSEN2, COQ8B,
EDNRA, COL16A1, SETDB1, SERTAD4, GLOD4, CLNS1A, DFFA, WDR77, PIGQ, FBXO34, CNOT12, OPA3, SH3KBP1, SYCE1, ENO3, LRRN1, ADAM17, FAM151B, CDC37, SKA3, ADSL, FTL, NMBR, TPD52L2, HIGD2B,
CDPF1, USP15, ITGB7, ITGB8, AHI1, OSBP2, SERPINI1, TRAPPC4, NADSYN1, CDCA7, COL6A1, PDZRN3, KRT6B, EFHD2, ZDHHC21, KANSL1L, RPS23, ENTPD5, WDR6, HTATIP2, SSR3, CTTNBP2NL, URI1, RHOT2, SV2A,
EDN2, TTLL10, BRD1, ZNF135, BIN1, CCDC152, LLGL2, UBE2D4, UBE2D2, UBE2D1, MBOAT2, HYLS1, STBD1, PLA2G4A, FUZ, NAV3, TAF6, PRSS54, FAM120A, ALOX15B, APOL1, PIK3R1, LRIG1, SMG7, PPP1R3B,
PFN1, SHISA3, CDC14A, RARRES2, FLNC, GLE1, ZFP30, SNX15, SPINT1, EPSTI1, ADAMTS14, PSRC1, RNASEL, ZNF169, ZNF768, ZNF268, MAP2K2, DNAJA1, ZFAND5, KLHDC8B, PLEKHM3, WWC3, ACTR2, TMEM121, DRG2,
MCOLN3, FBXW8, TOR1B, RPL34, TSC22D2, NAA15, PDE3A, UNC45A, ARHGEF17, CCT5, RPL27A, ORAI1, RPLP0, LRRC37B, TPST1, PACS1, SCARB2, CASP4, KRT23, KPNB1, RAB1A, TSG101, MAGEA1, HOMER1, TRIM11,
MADD, SDR9C7, FIGNL1, IFITM1, SLC26A6, SMN2, MYO7A, STK17B, SPAG16, PIP5KL1, MTCL3, IL12RB2, GSPT1, THUMPD1, UBAP2, TFPI, CRLF3, FAM43B, CCNG2, PSAPL1, STXBP5, HAP1, CDK5, TACR1, SASH1,
CEP57L1, ABHD13, TEX9, CCDC102B, AIMP2, TRMT11, SPC25, TAMM41, RAB32, ARMC7, ASB9, RPL23, HS1BP3, ZNF195, AK5, GPX4, OXSR1, GSDME, MMUT, NIBAN1, BMERB1, PCNX3, RIGI, TMEM268, DYNLT2B,
TMEM266, UBE2L5, CEP295, CCDC83, PRKCI, SRP54, DAZL, EHBP1, CDC123, SIRAL1, RUFY1, POLR1A, SUPT6H, MOK, IKBKE, DAZAP1, ALMS1, CASP1, LHPP, CHRM1, SAXO6, HIP1R, KIF18B, PSMC6, LRP12,
SRFBP1, PA2G4, KCNA10, RFX7, BAG4, CARD8, PAPPA, MYBL2, MALSU1, FABP2, PEX5, ZBTB33, MCOLN2, SYAP1, MKRN2, EIF2B2, TIPRL, KIRREL1, AGBL3, DZIP1L, TBC1D30, LRRC71, NCAPD2, MAGI1, SOX8,
COPS3, KLK10, EFR3A, ATP23, SLC25A21, CEP70, MPHOSPH8, VASP, TP53BP2, TGFBI, ACLY, RPUSD1, RPS6KA4, CUEDC2, RPS3A, GADL1, MCMBP, CLTC, ARFGAP2, TANK, TSPAN14, JPH4, CCDC112, ATRX, MTFR1,
GALNS, NRBP2, ADAMTS10, RAVER2, ZDHHC1, MTR, SPATS2, PLPBP, SELENON, AFG2A, HEATR5B, BEND7, FMNL3, DENND4C, RP9, EEF2, DKK3, SNRNP40, GABPB2, PSMD4, RGMA, SKAP2, ECT2, IDI1, APAF1,
KLF9, RPGRIP1L, CCDC8, PBXIP1, SVIL, CHD9, ADRM1, EML4, KATNB1, DLST, DECR1, OBSCN, CWC22, ANK2, GCLM, GORAB, DNAJB1, TBP, HSPH1, VCF1, ABCB1, PRPF40A, NCF2, MANSC1, MAP4K2,
SYNCRIP, ARL6, TWSG1, DQX1, LRRC47, IPO7, UBAP2L, SNRNP48, LIMK1, ATP6V1C1, SMC4, SETD2, CENPE, ANKRD10, AKR1C1, RALGAPA1, IFT25, TANGO6, ZNF503, MFSD2A, RB1CC1, SLC12A6, METTL5, GIPC2, RADX

Gene set: Cytosol
The part of the cytoplasm that does not contain organelles but which does contain other particulate matter, such as protein complexes. (Gene Ontology, GO_0005829)
Link: http://purl.obolibrary.org/obo/GO_0005829
